transgene induced cosuppression variant WBPhenotype:0000744
Caenorhabditis elegans, WormEnrichr library RNAi Phenotypes WormBase 2018

Set type: genes associated with a phenotype

Genes (73):
- add-1 (Adducin-related protein 1;Class II aldolase/adducin N-terminal domain-containing protein)
- B0302.5 (uncharacterized protein)
- C26F1.3 (uncharacterized protein)
- C28A5.1 (Ig-like domain-containing protein)
- C28A5.2 (REJ domain-containing protein)
- cec-3 (Chromo domain-containing protein cec-3)
- cec-6 (Chromo domain-containing protein)
- cid-1 (4Fe-4S ferredoxin-type domain-containing protein)
- comt-4 (O-methyltransferase)
- comt-5 (O-methyltransferase)
- csr-1 (Piwi domain-containing protein)
- egl-13 (HMG box domain-containing protein;Transcription factor egl-13)
- ekl-1 (Tudor domain-containing protein)
- F12E12.6 (CCDC92 domain-containing protein)
- F14H3.12 (non-specific serine/threonine protein kinase)
- F35C8.8 (uncharacterized protein)
- F43E2.1 (Poly(A) RNA polymerase mitochondrial-like central palm domain-containing protein)
- gtbp-1 (Ras GTPase-activating protein-binding protein gtbp-1)
- gtnt-11 (Glycosyltransferase family 92 protein)
- hmg-20 (HMG box domain-containing protein)
- hmg-5 (HMG box-containing protein 5)
- hpl-2 (Chromobox protein homolog hpl-2)
- hrde-1 (Argonaute protein hrde-1)
- ima-1 (Importin subunit alpha-1)
- ima-3 (Importin subunit alpha-3)
- irld-39 (Receptor L-domain domain-containing protein)
- K04C2.8 (uncharacterized protein)
- K08F4.3 (Translocon-associated protein subunit beta)
- kbp-1 (KNL (kinetochore null) Binding Protein)
- kbp-3 (Kinetochore-binding protein 3)
- let-355 (RNA helicase)
- lsm-7 (U6 snRNA-associated Sm-like protein LSm7)
- math-33 (Ubiquitin carboxyl-terminal hydrolase 7)
- mes-4 (Histone-lysine N-methyltransferase mes-4)
- met-1 (Histone-lysine N-methyltransferase)
- mrg-1 (Mortality factor related protein 1)
- mrps-28 (Mitochondrial Ribosomal Protein, Small)
- mut-16 (MUTator)
- nlp-53 (Neuropeptide-Like Protein)
- noca-1 (Non-centrosomal microtubule array protein 1)
- nrde-4 (ANK_REP_REGION domain-containing protein)
- nspb-1 (Nematode Specific Peptide family, group B)
- nspb-2 (Nematode Specific Peptide family, group B)
- nspb-3 (Nematode Specific Peptide family, group B)
- nspb-4 (Nematode Specific Peptide family, group B)
- nspb-5 (Nematode Specific Peptide family, group B)
- nucl-1 (Nucleolin homolog 1)
- pgl-1 (Guanyl-specific ribonuclease pgl-1)
- ppw-2 (Piwi domain-containing protein)
- qns-1 (Glutamine-dependent NAD(+) synthetase;NAD/GMP synthase domain-containing protein)
- R11G1.1 (EGF-like domain-containing protein)
- rbm-26 (C3H1-type domain-containing protein;RRM domain-containing protein)
- rde-3 (PAP-associated domain-containing protein)
- rha-1 (ATP-dependent RNA helicase A;RNA helicase)
- rnp-8 (RRM domain-containing protein)
- rpap-2 (Putative RNA polymerase II subunit B1 CTD phosphatase rpap-2)
- rplp-2.1 (Large ribosomal subunit protein P2)
- rrp-8 (Ribosomal RNA-processing protein 8)
- sas-4 (Spindle assembly abnormal protein 4)
- set-31 (SET domain-containing protein)
- smu-2 (Smu-2 suppressor of mec-8 and unc-52 protein)
- spe-10 (Palmitoyltransferase spe-10)
- srh-75 (Serpentine Receptor, class H)
- syf-3 (Pre-mRNA-splicing factor Syf1/CRNKL1-like C-terminal HAT-repeats domain-containing protein)
- T19C4.5 (GLOBIN domain-containing protein)
- T21C9.6 (Phosphoenolpyruvate synthase)
- T22D1.3 (CBS domain-containing protein;Inosine-5'-monophosphate dehydrogenase)
- T23B5.3 (C3H1-type domain-containing protein;Coiled-coil domain-containing protein)
- vha-7 (V-type proton ATPase 116 kDa subunit a 4)
- xrn-2 (5'-3' exoribonuclease 2 homolog)
- Y12A6A.1 (TPM domain-containing protein)
- Y92H12BL.1 (TRAM domain-containing protein;Threonylcarbamoyladenosine tRNA methylthiotransferase)
- zfp-2 (Zinc finger protein zfp-2)
